Organism: Mus musculus
Source: Enrichr library MGI Mammalian Phenotype Level 4 2024
Set type: genes associated with a phenotype
Resource: http://www.informatics.jax.org/

Genes (27):
- Igf1 (insulin-like growth factor 1)
- Duox2 (dual oxidase 2)
- Kcne1 (potassium voltage-gated channel, Isk-related subfamily, member 1)
- Oc90 (otoconin 90)
- Pou1f1 (POU domain, class 1, transcription factor 1)
- Tectb (tectorin beta)
- Myo15a (myosin XVA)
- Col11a2 (collagen, type XI, alpha 2)
- Slc12a2 (solute carrier family 12, member 2)
- Cachd1 (cache domain containing 1)
- Slc26a4 (solute carrier family 26, member 4)
- S1pr2 (sphingosine-1-phosphate receptor 2)
- Apoe (apolipoprotein E)
- Col9a1 (collagen, type IX, alpha 1)
- Tecta (tectorin alpha)
- Tpo (thyroid peroxidase)
- Otog (otogelin)
- Kcnj10 (potassium inwardly-rectifying channel, subfamily J, member 10)
- Kcnq1 (potassium voltage-gated channel, subfamily Q, member 1)
- Tshr (thyroid stimulating hormone receptor)
- Tmc1 (transmembrane channel-like gene family 1)
- Otoa (otoancorin)
- Thrb (thyroid hormone receptor beta)
- Espn (espin)
- Grxcr1 (glutaredoxin, cysteine rich 1)
- Kit (Kit proto-oncogene receptor tyrosine kinase)
- Hpn (hepsin)

Gene list: Abnormal Tectorial Membrane Morphology MP:0003149
